Organism: Homo sapiens
Source: Harmonizome dataset PFOCR Pathway Figure Associations 2023
Set type: pathway

Genes (65):
ANAPC7 ATAD2 AURKB BIRC5 BLM BMP7 CAPN1 CCNA2 CCNB2 CCND1 CCNE2 CDC20 CDC25C CDCA8 CDK2 CDT1 CEBPZ CENPA CHEK2 COL3A1 COPS5 CYCS DOK2 E2F1 EIF2S2
ELMO1 FABP4 FBXO5 FOXM1 H2AX HCK IFI16 KCNK15 KIF23 KPNA2 MAPRE1 MCM2 MCM4 MYBL2 NBN NCOA3 NEFL NME1 PAG1 PARD6B PDGFRB PLEKHM1 POLR1C PPP1CB PRC1
PRKDC PRKRA PTK2 PTPN1 PTPN2 PTTG1 RRM2B SRC TERF1 TINAG TP53RK VIM YWHAZ ZHX1 ZHX2

Gene list: PMC3197649__F3
Patient-Specific Data Fusion Defines Prognostic Cancer Subtypes (Pathway Figure Optical Character Recognition, )
Study: PMC3197649
Link: https://pfocr.wikipathways.org/figures/PMC3197649__F3.html
